# HADHB

Organism: Homo sapiens
Source: miEAA, miRTarBase mature

microRNAs (36):
- hsa-miR-1229-3p
- hsa-miR-124-3p
- hsa-miR-130a-3p
- hsa-miR-130b-3p
- hsa-miR-193b-3p
- hsa-miR-19a-3p
- hsa-miR-19b-3p
- hsa-miR-301a-3p
- hsa-miR-301b-3p
- hsa-miR-302a-3p
- hsa-miR-302b-3p
- hsa-miR-302c-3p
- hsa-miR-302d-3p
- hsa-miR-302e
- hsa-miR-3154
- hsa-miR-33a-5p
- hsa-miR-3666
- hsa-miR-372-3p
- hsa-miR-373-3p
- hsa-miR-4295
- hsa-miR-4493
- hsa-miR-454-3p
- hsa-miR-4708-3p
- hsa-miR-4717-5p
- hsa-miR-4720-3p
- hsa-miR-4753-5p
- hsa-miR-519a-3p
- hsa-miR-519b-3p
- hsa-miR-519c-3p
- hsa-miR-520a-3p
- hsa-miR-520b-3p
- hsa-miR-520c-3p
- hsa-miR-520d-3p
- hsa-miR-520e-3p
- hsa-miR-633
- hsa-miR-99a-5p
